Transcription factor: Nr1h2 (nuclear receptor subfamily 1, group H, member 2)
Species: Mus musculus
Database: TransmiR v3, ChIP-seq

Level 1: binding at a predicted promoter (115):
mmu-mir-101a, mmu-mir-101c, mmu-mir-103-1, mmu-mir-106b, mmu-mir-1191a, mmu-mir-1191b, mmu-mir-12180, mmu-mir-12187, mmu-mir-12188, mmu-mir-12196, mmu-mir-12198, mmu-mir-12201, mmu-mir-12202, mmu-mir-12206, mmu-mir-128-1, mmu-mir-133a-1, mmu-mir-138-2, mmu-mir-142a, mmu-mir-142b, mmu-mir-146b, mmu-mir-151, mmu-mir-1907, mmu-mir-1931, mmu-mir-1941, mmu-mir-1945,
mmu-mir-1946b, mmu-mir-1970c, mmu-mir-1a-2, mmu-mir-204, mmu-mir-23b, mmu-mir-24-1, mmu-mir-25, mmu-mir-27b, mmu-mir-3083b, mmu-mir-3084-2, mmu-mir-3100, mmu-mir-338, mmu-mir-340, mmu-mir-342, mmu-mir-3473b, mmu-mir-350, mmu-mir-378c, mmu-mir-484, mmu-mir-5104b, mmu-mir-5113, mmu-mir-5135, mmu-mir-5136, mmu-mir-5617, mmu-mir-5620, mmu-mir-5623,
mmu-mir-5624, mmu-mir-5627, mmu-mir-6236, mmu-mir-6345, mmu-mir-6361, mmu-mir-6374, mmu-mir-6376, mmu-mir-6397, mmu-mir-6398, mmu-mir-6399, mmu-mir-6539, mmu-mir-6546, mmu-mir-688, mmu-mir-6896, mmu-mir-6902, mmu-mir-6911, mmu-mir-6914, mmu-mir-6915, mmu-mir-6919, mmu-mir-6927, mmu-mir-6928, mmu-mir-6939, mmu-mir-6946, mmu-mir-695, mmu-mir-6953,
mmu-mir-6957, mmu-mir-6963, mmu-mir-6973a, mmu-mir-6974, mmu-mir-6980, mmu-mir-6981, mmu-mir-6995, mmu-mir-6999, mmu-mir-7001, mmu-mir-7008, mmu-mir-7011, mmu-mir-7012, mmu-mir-7014, mmu-mir-7023, mmu-mir-7031, mmu-mir-7035, mmu-mir-7047, mmu-mir-7053, mmu-mir-7084, mmu-mir-7085, mmu-mir-7086, mmu-mir-7087, mmu-mir-7088, mmu-mir-7115, mmu-mir-7118,
mmu-mir-7227, mmu-mir-7231, mmu-mir-7650, mmu-mir-7658, mmu-mir-7659, mmu-mir-7671, mmu-mir-7677, mmu-mir-7678, mmu-mir-8091, mmu-mir-8096, mmu-mir-8105, mmu-mir-8111, mmu-mir-8115, mmu-mir-874, mmu-mir-93

Level 2: binding at a promoter supported by high-throughput data (185):
mmu-mir-7046 mmu-mir-15a mmu-mir-5124a mmu-mir-7067 mmu-mir-6942 mmu-mir-3064 mmu-mir-181a-1 mmu-mir-1955 mmu-mir-5709 mmu-mir-1668 mmu-mir-6994 mmu-mir-339 mmu-mir-5116 mmu-mir-6962 mmu-mir-6899 mmu-mir-6971 mmu-mir-6952 mmu-mir-7655 mmu-mir-7665 mmu-mir-5131 mmu-mir-1929 mmu-mir-26a-2 mmu-mir-5103 mmu-mir-7024 mmu-mir-7037
mmu-mir-6951 mmu-mir-6997 mmu-mir-8098 mmu-mir-1960 mmu-mir-7089 mmu-mir-3091 mmu-mir-546 mmu-mir-6898 mmu-mir-6967-1 mmu-mir-7052 mmu-mir-6930 mmu-mir-6987 mmu-mir-5130 mmu-mir-6916 mmu-mir-6912 mmu-mir-5107 mmu-mir-7021 mmu-mir-6948 mmu-mir-6970 mmu-mir-26b mmu-mir-706 mmu-mir-7663 mmu-mir-7648 mmu-mir-181b-1 mmu-mir-7061
mmu-mir-29a mmu-mir-8118 mmu-mir-7064 mmu-mir-7578 mmu-mir-29b-1 mmu-mir-7068 mmu-mir-3084-1 mmu-mir-207 mmu-mir-7028 mmu-mir-7682 mmu-mir-1930 mmu-mir-6978 mmu-mir-7065 mmu-mir-7045 mmu-mir-32 mmu-mir-1291 mmu-mir-5121 mmu-mir-7036b mmu-mir-6908 mmu-mir-6947 mmu-mir-6516 mmu-mir-22 mmu-mir-6400 mmu-mir-6371 mmu-mir-1981
mmu-mir-30e mmu-mir-3473g mmu-mir-7674 mmu-mir-1938 mmu-mir-146a mmu-mir-1950 mmu-mir-7219 mmu-mir-1964 mmu-mir-7237 mmu-mir-7019 mmu-mir-3076 mmu-mir-3473d mmu-mir-7077 mmu-mir-1894 mmu-mir-701 mmu-mir-7668 mmu-mir-5122 mmu-mir-7054 mmu-mir-223 mmu-mir-6959 mmu-mir-3061 mmu-mir-7033 mmu-mir-6541 mmu-mir-6966 mmu-mir-3569
mmu-mir-219b mmu-mir-5619 mmu-mir-8114 mmu-mir-7646 mmu-mir-1958 mmu-mir-7051 mmu-mir-5134 mmu-mir-6905 mmu-mir-5616 mmu-mir-7038 mmu-mir-7042 mmu-mir-21a mmu-mir-5106 mmu-mir-8107 mmu-mir-16-1 mmu-mir-6922 mmu-mir-5098 mmu-mir-30c-1 mmu-mir-6921 mmu-mir-3473e mmu-mir-7079 mmu-mir-698 mmu-mir-7676-2 mmu-mir-7003 mmu-mir-700
mmu-mir-30d mmu-mir-7661 mmu-mir-5125 mmu-mir-1892 mmu-mir-6391 mmu-mir-3082 mmu-mir-5622 mmu-mir-7082 mmu-mir-1198 mmu-mir-7090 mmu-mir-6979 mmu-mir-744 mmu-mir-3066 mmu-mir-6965 mmu-mir-6986 mmu-mir-6958 mmu-mir-8108 mmu-mir-3097 mmu-mir-1967 mmu-mir-3069 mmu-mir-3094 mmu-mir-6418 mmu-mir-7026 mmu-mir-301a mmu-mir-719
mmu-mir-702 mmu-mir-101b mmu-mir-1b mmu-mir-7022 mmu-mir-6961 mmu-mir-6900 mmu-mir-3971 mmu-mir-3057 mmu-mir-7075 mmu-mir-7009 mmu-mir-1956 mmu-mir-8092 mmu-mir-7669 mmu-mir-6990 mmu-mir-697 mmu-mir-6996 mmu-mir-3077 mmu-mir-6976 mmu-mir-7092 mmu-mir-7073 mmu-mir-6931 mmu-mir-6910 mmu-mir-574 mmu-mir-7651 mmu-mir-343
mmu-mir-3618 mmu-mir-7057 mmu-mir-6967-2 mmu-mir-6897 mmu-mir-1306 mmu-mir-6964 mmu-mir-7078 mmu-mir-7235 mmu-mir-7002 mmu-mir-7060
